GO term: establishment of meiotic spindle orientation
Species: Caenorhabditis elegans
Database: Gene Ontology annotations
Description: Any process that set the alignment of meiotic spindle relative to other cellular structures.
Identifier: GO:0051296
Synonyms: establishment of spindle orientation involved in meiotic cell cycle; meiotic spindle orientation; orienting of meiotic spindle
Parent terms: is a establishment of spindle orientation; is a establishment of meiotic spindle localization
Aspect: biological process
Evidence codes: IGI genetic interaction; IMP mutant phenotype

Genes annotated directly (5):
- aspm-1 (Calponin-homology (CH) domain-containing protein): involved in, IGI with unc-116 PMID:19219036; IMP PMID:19219036
- cmd-1 (Calmodulin;EF-hand domain-containing protein): involved in, IGI with unc-116 PMID:19219036; IMP PMID:19219036
- dhc-1 (Dynein heavy chain, cytoplasmic): involved in, IGI with unc-116 PMID:19219036; IMP PMID:19219036
- lin-5 (Spindle apparatus protein lin-5): involved in, IGI with unc-116 PMID:19219036; IMP PMID:19219036
- unc-116 (Kinesin heavy chain): involved in, IMP PMID:15883196
